GO term: meiotic DNA repair synthesis
Species: Canis lupus familiaris
Database: Gene Ontology annotations
Description: During meiosis, the synthesis of DNA proceeding from the broken 3' single-strand DNA end that uses the homologous intact duplex as the template.
Identifier: GO:0000711
Parent terms: is a DNA synthesis involved in DNA repair; is a meiosis I cell cycle process
Aspect: biological process
Evidence codes: IEA electronic annotation

Genes annotated directly (2):
- SPATA22 (spermatogenesis associated 22): involved in, IEA
- SYCP1 (synaptonemal complex protein 1): involved in, IEA
